Organism: Mus musculus
Source: miEAA, miRWalk GO mature

microRNAs (9):
mmu-miR-124-3p mmu-miR-149-5p mmu-miR-15a-5p mmu-miR-17-5p mmu-miR-181a-5p mmu-miR-24-3p mmu-miR-324-3p mmu-miR-340-5p mmu-miR-9-5p

microRNA set: GO0051205 protein insertion into membrane
